hyperreflexia
Homo sapiens, Harmonizome dataset HPO Gene-Disease Associations

Hyperreflexia is the presence of hyperactive stretch reflexes of the muscles. (Human Phenotype Ontology, HP_0001347)

Link: http://compbio.charite.de/hpoweb/showterm?id=HP:0001347
Set type: phenotype
Association: gene-phenotype associations by mapping disease genes to disease phenotypes
Measurement: association by data aggregation

Genes (371):
LBR, CCT5, TFG, SEPSECS, FUS, GMPPA, DDHD1, BRCA2, COQ8A, FANCG, COX15, NOD2, SLC7A14, HSD17B10, FANCM, ABHD12, SLC6A19, IMPDH1, PLA2G6, DLAT, PRCD, MEFV, PLP1, ALDH18A1, PQBP1,
SNRPN, NDP, ACOX1, PEX1, NDUFAF6, IDH3B, SPG11, PRKCG, FANCL, SLC52A3, NDUFAF1, SPG7, NDE1, SDHAF1, STUB1, SPART, ATL1, ANO10, DDC, PRNP, GCSH, ABAT, NDUFAF2, GBA1, FANCB,
FANCE, SPATA7, TTC8, GUCA1B, RPGRIP1L, ARL6, FANCA, CA4, CHMP1A, ATXN10, GLRA1, GLRB, HTT, TTBK2, SURF1, MCPH1, ARL2BP, CDHR1, ZNF513, ABCC8, TPP1, STAT4, QARS, AAAS, REEP2,
L1CAM, NOP56, ARSA, CYP27A1, PAX1, TLR4, VLDLR, PEX12, SOD1, GLUL, MERTK, PRSS12, SLC20A2, CERKL, HTRA1, NDUFAF5, ACTA1, GAD1, GBA2, ELN, IL10, MFN2, NDUFAF3, FA2H, NDUFA9,
GJB1, NT5C2, AP4E1, CA8, NEU1, COQ9, FANCC, PRPF6, PSEN1, ATXN1, ALS2, MED17, CYP7B1, GTF2I, B4GALNT1, RAD51C, VAMP1, PEX3, RPE65, PSAP, HYCC1, NDUFB9, MTRFR, ATP13A2, PEX2,
EXOSC3, HSPD1, KRAS, NRL, LRAT, PRKRA, NSD1, NDUFS2, SAG, SDHA, NDUFV2, RHO, RDH12, WDR62, VPS37A, RGR, BSCL2, PALB2, GLDC, ABCB7, KLHL7, ERCC4, SLC33A1, ST3GAL5, NEK2,
CYFIP1, IL12RB2, OCA2, TMEM67, ATRX, PEX11B, PNPLA6, SLC2A1, NAGA, BAZ1B, ITPR1, PEX10, ZNF592, PRPF3, PEX14, PRPF8, PRPF31, GCH1, CLP1, DARS2, MAT1A, RP9, DDHD2, KIZ, ERLIN2,
CC2D2A, GARS1, ROM1, FANCI, RFC2, ADSL, EYS, PEX19, GJA1, SEMA4A, AFG3L2, HRAS, NDUFS1, RTN2, ZFYVE27, NDUFV1, TUB, GALC, PDE8B, UCHL1, PPP2R2B, ASNS, C4A, NDUFA10, SPAST,
INPP5E, NDUFB3, LARGE1, PEX13, FANCD2, FBXO7, RAB18, RAB3GAP1, LIMK1, AMT, CREBBP, SPG21, PDE6A, GLYCTK, MATR3, NDUFA12, TBX2, CNGB1, BICD2, NDUFAF4, MAN2B1, RARS2, AP4S1, CYP2U1, JAM3,
MARS2, HEXB, OFD1, CRB1, LINS1, GFM1, NSUN2, WASHC5, ATXN7, PDYN, OCLN, CLIP2, NUBPL, NDUFS4, EYA1, SLC25A15, C19orf12, NDUFS8, PCARE, IMPG2, KCNA1, CRX, WDR81, COX10, POLR3A,
NDUFA1, USH2A, TREX1, DARS1, AMPD2, PAH, OPA3, PLCB1, FOXRED1, PRPF4, DPM1, HPRT1, NDUFA2, REEP1, RP2, DGUOK, SETX, ATP6AP2, LMNB1, TTC19, KCNT1, ERCC1, MCOLN1, CDKL5, SNRNP200,
GAN, SLC25A12, PRPS1, PROM1, AP4M1, AP1S2, UBE3A, KIF1C, TOPORS, CAV1, ALG3, KDM5C, TBL2, GTF2IRD1, MAK, DPAGT1, NIPA1, GNAQ, GPHN, NDUFA11, CFAP418, NFIX, SLC46A1, BRIP1, PTS,
TBX4, ATP10A, ADCY5, JPH3, ADGRG1, UQCRQ, CLRN1, FANCF, BEST1, ARX, PEX16, GRM1, GJC2, CNGA1, TULP1, PRKN, PC, SLX4, AP4B1, VRK1, PDE6G, FSCN2, NDUFS7, IL23R, ERCC3,
PIGN, SACS, SIGMAR1, PEX6, NDUFS3, GAMT, KIF5A, KCNC3, PIGA, SLC16A2, SUMF1, KIF1A, FTL, RPGR, PEX26, BCS1L, AUH, MECP2, RBP3, RLBP1, ATP8A2, SPTBN2, KCND3, MCCC1, DHDDS,
CHMP2B, SLC6A5, PEX5, PDE6B, POLR3B, FAM161A, ZFYVE26, CSF1R, TAF2, TGM6, DNMT1, RP1, NR2E3, NDUFS6, ABCA4, RUBCN, TIMM8A, PINK1, HLA-B, PRPH2, NALCN
